Organism: Homo sapiens
Source: Harmonizome dataset HPO Gene-Disease Associations
Set type: phenotype
Association: gene-phenotype associations by mapping disease genes to disease phenotypes
Measurement: association by data aggregation

Genes (17):
ANTXR1, CAMTA1, GNPTAB, SHANK3, RIN2, FOXG1, ACTB, PEX5, ACTG1, ADAMTS2, ABCC9, SMCHD1, DUX4, KCTD1, ABCD3, FRG1, AIP

Gene list: palpebral edema
Edema in the region of the eyelids. (Human Phenotype Ontology, HP_0100540)
Link: http://compbio.charite.de/hpoweb/showterm?id=HP:0100540
